Wnt receptor catabolic process
Homo sapiens, Gene Ontology annotations

The chemical reactions and pathways resulting in the breakdown of a Wnt receptor. Internalized Wnt receptors can be recycled to the plasma membrane or sorted to lysosomes for protein degradation.

Identifier: GO:0038018
Synonyms: negative regulation of Wnt receptor signaling pathway by Wnt receptor degradation; Wnt receptor breakdown; Wnt receptor catabolism
Parent terms: is a receptor catabolic process; part of negative regulation of Wnt signaling pathway
Aspect: biological process
Evidence codes: IBA biological aspect of ancestor; IDA direct assay; IEA electronic annotation; IMP mutant phenotype; TAS traceable author statement

Genes annotated directly (2):
- RNF43 (ring finger protein 43): involved in, IDA PMID:22895187; TAS PMID:24431302; IBA; IEA
- ZNRF3 (zinc and ring finger 3): involved in, IMP PMID:22575959; TAS PMID:24431302; IBA; IEA
